negative regulation of peptidyl-serine phosphorylation
Homo sapiens, Gene Ontology annotations

Any process that stops, prevents, or reduces the frequency, rate or extent of the phosphorylation of peptidyl-serine.

Identifier: GO:0033137
Parent terms: is a negative regulation of protein phosphorylation; is a regulation of peptidyl-serine phosphorylation
Regulates: negatively regulates peptidyl-serine phosphorylation
Child terms with annotated genes: negative regulation of peptidyl-serine phosphorylation of STAT protein (1)
Aspect: biological process
Evidence codes: IDA direct assay; IMP mutant phenotype; ISS sequence or structural similarity

Genes annotated directly (6):
- CNKSR3 (CNKSR family member 3): involved in, ISS
- DMTN (dematin actin binding protein): involved in, ISS
- NLRP2B (NLR family pyrin domain containing 2B): involved in, IMP PMID:24871464
- PAQR3 (progestin and adipoQ receptor family member 3): acts upstream of or within, IDA PMID:17724343
- PTEN (phosphatase and tensin homolog): involved in, IMP PMID:10918569
- RASSF2 (Ras association domain family member 2): acts upstream of or within, IDA PMID:19962960

Further genes annotated to more specific terms (1):
- GADD45A (growth arrest and DNA damage inducible alpha)
